adenylyltransferase complex
Pseudomonas aeruginosa PAO1, Gene Ontology annotations

A protein complex which is capable of adenylyltransferase activity.

Identifier: GO:1902503
Parent terms: is a transferase complex, transferring phosphorus-containing groups
Child terms with annotated genes: sulfate adenylyltransferase complex (ATP) (1); molybdopterin adenylyltransferase complex (1)
Aspect: cellular component
Evidence codes: IBA biological aspect of ancestor

Genes annotated directly (1):
- PA0380 (sulfur carrier protein ThiS): part of, IBA

Further genes annotated to more specific terms (2):
cysD, moaD
